Abnormal Spine Curvature MP:0004174
Mus musculus, Enrichr library MGI Mammalian Phenotype Level 4 2024

Set type: genes associated with a phenotype
Resource: http://www.informatics.jax.org/

Genes (80):
Stim1, Zc2hc1c, Nr6a1, Ccnd2, Barx2, Klhl1, Lrp4, Wdr19, Tcf15, Tuba1a, Mfng, Nell1, Vgll3, Tent5a, Rnf168, Loxl3, Ski, Tnf, Psen1, Tpte, HLA-DRB1, Lmnb1, Dnase1l2, Selenok, Gli2,
Dym, Enpp1, Sms, Itgb1, Xrcc5, Sik3, Tram2, Adk, Psip1, Musk, Mllt3, Idh2, Dchs1, Fam53a, Prss21, Pdgfra, Mecom, Nsun2, Top2b, Kat14, Fgfr3, Tbx15, Fgf14, Dis3l2, Cacnb1,
Uchl1, Gnptab, Smn1, Trp53, Bmp6, Smarcad1, Fstl1, Mymx, Mir129-2, Ak7, Slc20a2, Pabpc4, Gli3, Wdr37, Sfn, Ddi2, Cbs, Krt72, Ryr1, Cacna1s, Nfix, Stac3, Hspg2, Nisch, Mbtd1,
Arg2, Ropn1l, Pkd1, Calb1, Cask
